Organism: Mus musculus
Source: Enrichr library MGI Mammalian Phenotype 2017
Set type: genes associated with a phenotype

Genes (132):
Abl1 Ace Ace2 Acsl5 Agtr1a Ahr Alpk3 Amer1 Ank1 Ap4e1 Apoe Atp2a2 Bmp10 Cacna1c Cacnb3 Casq2 Cdkn1b Cnot3 Csrp3 Cyp11b1 Dbn1 Dcbld2 Drd5 Dusp6 Dynlrb2
Epas1 Epb41l5 Epo Esr2 Fabp3 Fkbp1a Fkbp1b Fstl3 Fxyd1 Gimap6 Gla Gpi1 Gpr101 Grb14 Grm6 Gsto2 Gucy2c Gys1 H2-M5 Hbegf Hc Hey2 Hopx Hprt1 Hsd11b2
Ide Igf2 Igf2r Ino80 Itch Itgb3 Kcnmb1 Kcnn4 Kcnq1 Klf3 Lamp2 Ldb3 Ldha Lep Lmna Lmod2 Lta Ltbp4 Marveld2 Mecp2 Mir1a-2 Mir21a Mstn Mtus1 Mybpc3
Myl2 Mylk3 Myo6 Ncor1 Ndufs3 Ndufs6 Nek6 Nexn Nos3 Nppa Npr1 Pappa2 pc Pdlim5 Pfkm Pink1 Pla2g4a Pln Polg Ppargc1a Ppp1r3c Pkd1 Ptgs2 Ptpn11 Ptpn5
Raf1 Rcan1 Rpa1 Rrad Ryr2 SERF1A Sfrp1 Sgta Sik1 Sirt7 Slc25a4 Slc2a4 Smarca1 Smurf2 Sod2 Speg Tbc1d4 Thbs4 Timm50 Tmem255b Tnf Tnni3 Trim55 Trim63 Trp53
Usp12 Vdr Whrn Xirp2 Zfp14 Zfpm1 Zmpste24

Gene list: MP:0002833 increased heart weight
